Relations of Homo sapiens SEMA5B in curated interaction databases, through Pathway Commons

SEMA5B interacts with ANXA7 (IntAct/BioGRID) [PMID 21900206]; C11orf58 (IntAct/BioGRID) [PMID 21900206]; FAM118B (IntAct/BioGRID) [PMID 21900206]; GAN (BioGRID) [PMID 26460568]; MRPL44 (IntAct/BioGRID) [PMID 21900206]; NUDT21 (IntAct/BioGRID) [PMID 21900206]; OBSL1 (BioGRID) [PMID 31343991]; SMN1 (IntAct/BioGRID) [PMID 21900206]; SMN2 (IntAct/BioGRID) [PMID 21900206]; SPRY2 (IntAct/BioGRID) [PMID 21900206]; TK1 (IntAct/BioGRID) [PMID 21900206].